# regulation of nodal signaling pathway

Organism: Homo sapiens
Source: Gene Ontology annotations
Aspect: biological process
Evidence codes: IDA direct assay; NAS non-traceable author statement

Any process that modulates the frequency, rate or extent of nodal signaling pathway.

Genes annotated directly (1):
- SHH (sonic hedgehog signaling molecule): involved in, NAS (part of determination of left/right asymmetry in lateral mesoderm) PMID:17507406

Shown not to apply (1):
- DACT1 (dishevelled binding antagonist of beta catenin 1): involved in, IDA PMID:17197390

Further genes annotated to more specific terms (5):
DAND5, DACT2, NOMO3, NCLN, CER1

Identifier: GO:1900107
Synonyms: regulation of nodal signaling; regulation of nodal signalling pathway
Parent terms: is a regulation of activin receptor signaling pathway
Regulates: regulates nodal signaling pathway
Child terms with annotated genes: negative regulation of nodal signaling pathway (5)
